NUP42
Saccharomyces cerevisiae, YeastEnrichr library PPI Hubs BioGRID 2018

Set type: interaction partners of the named gene

Genes (64):
- MTR2 (Mtr2p)
- RPL2A (60S ribosomal protein uL2 RPL2A)
- NUP133 (Nup133p)
- BUD20 (Bud20p)
- NUP170 (Nup170p)
- MEX67 (Mex67p)
- NOG1 (putative GTPase NOG1)
- NUP2 (nucleoporin NUP2)
- NUP188 (Nup188p)
- GSP1 (Ran GTPase GSP1)
- NUP85 (Nup85p)
- KAP95 (karyopherin beta)
- NUP145 (nucleocytoplasmic transporter NUP145)
- SML1 (ribonucleotide reductase inhibiting protein SML1)
- NUP116 (FG-nucleoporin NUP116)
- SSB2 (Hsp70 family ATPase SSB2)
- NUP120 (Nup120p)
- ASM4 (FG-nucleoporin ASM4)
- DBP5 (ATP-dependent RNA helicase DBP5)
- ULP1 (SUMO protease ULP1)
- CRM1 (exportin CRM1)
- NIC96 (linker nucleoporin NIC96)
- DHH1 (DExD/H-box ATP-dependent RNA helicase DHH1)
- MSN5 (karyopherin MSN5)
- SSA1 (Hsp70 family ATPase SSA1)
- MLP2 (Mlp2p)
- DED1 (DEAD-box ATP-dependent RNA helicase DED1)
- TDH3 (glyceraldehyde-3-phosphate dehydrogenase (phosphorylating) TDH3)
- NUP53 (FG-nucleoporin NUP53)
- GCN5 (histone acetyltransferase GCN5)
- CDC19 (pyruvate kinase CDC19)
- ARX1 (putative hydrolase)
- SRP1 (karyopherin alpha)
- MTR10 (mRNA transport regulator MTR10)
- RNA1 (GTPase-activating protein RNA1)
- NSP1 (FG-nucleoporin NSP1)
- TEF2 (translation elongation factor EF-1 alpha)
- SEC23 (GTPase-activating protein SEC23)
- WHI3 (mRNA-binding protein WHI3)
- NUP57 (FG-nucleoporin NUP57)
- REV
- SER3 (phosphoglycerate dehydrogenase SER3)
- CLP1 (cleavage polyadenylation factor subunit CLP1)
- POM152 (Pom152p)
- NUP192 (Nup192p)
- KAP104 (Kap104p)
- NUP159 (FG-nucleoporin NUP159)
- NUP84 (Nup84p)
- SFB2 (COPII subunit SFB2)
- PAB1 (polyadenylate-binding protein)
- GLE2 (RNA export factor GLE2)
- ACE2 (DNA-binding transcription factor ACE2)
- POM34 (Pom34p)
- EDE1 (Ede1p)
- GLE1 (nucleoporin GLE1)
- NUP100 (FG-nucleoporin NUP100)
- AFG2 (AAA family ATPase AFG2)
- PSE1 (importin PSE1)
- GFD1 (Gfd1p)
- CCR4 (CCR4-NOT core exoribonuclease subunit CCR4)
- NUP82 (linker nucleoporin NUP82)
- KAP123 (karyopherin KAP123)
- NUP157 (Nup157p)
- NAB2 (mRNA-binding protein NAB2)
